Transcription factor: SNAI3 (snail family transcriptional repressor 3)
Species: Homo sapiens
Database: DoRothEA, low-confidence levels D and E
Confidence scale: A (highest, curated) to E (lowest, predicted from motifs or co-expression)

Confidence E, negative mode of regulation (342):
DPEP3, CD3E, CD244, IGLL5, LFNG, MS4A4E, PLCB2, CASS4, TMC6, ERP27, CD48, TCIRG1, DPEP2, CALHM6, S1PR4, PSD4, TLR7, HLA-DMB, PTK2B, RASGRP2, CARD9, AGAP2, SIPA1, IFFO1, EMC10,
SCIMP, PTPN18, DOCK2, ADA2, CD8A, ARHGAP30, AMDHD2, FAM110A, IKZF3, EBI3, SIGIRR, ENO3, LINGO3, PIK3CD, GPA33, ARRB2, BCAT2, NFAM1, SUSD3, CSF1R, CCL5, KCNN4, CD180, TENT5C, FUT7,
ITPRIPL1, LST1, BMF, CRTAM, MYO1F, CD84, LPAR5, BIN2, CSF2RA, HSH2D, SEMA4D, SASH3, GAPT, CD300A, SLAMF8, CD300LF, ZFYVE28, ARHGDIB, CD33, CIITA, MAD2L1BP, PLD3, FCHO1, GHDC, TECPR1,
CPVL, GZMK, CIROZ, CCR2, TESPA1, ZNF831, GFI1, LAT2, ITGB7, SIGLEC11, CDK7, PATL2, FRAT1, WAS, PROCA1, C16orf54, ABCA7, LY86, DOK2, RNASE6, CARD11, WDFY4, VSIR, NRROS, FERMT3,
ZAP70, SLAMF7, CD53, PALD1, PPP1R9B, CKLF, IKZF1, HVCN1, TP53I13, GRAP2, ITGAM, PLD4, TTC16, SP140, RCSD1, IL16, NCF4, PPM1N, ASGR1, HLA-DPB1, IRF5, TRPM2, POU2AF1, PTPN7, CORO1A,
TWF2, C19orf38, TAS1R3, PIK3R6, IL10RA, GPR132, MZB1, ZC3H12D, NUP210, MPND, CD96, GRK2, ZNF296, IRF8, GALNS, BLNK, ARHGEF1, LRRK1, GMIP, TMC8, TSPAN32, PAQR4, CXCR4, LPAR2, CD37,
SPNS3, MAP4K1, CD4, PRSS21, ROGDI, ANKRD13D, RAB26, CCR5, UAP1L1, SNX20, CD1C, PNOC, PARVG, RAB37, FMNL1, SELPLG, ARSA, GZMM, RASL10A, KLHL6, SKAP1, ARHGAP9, GNGT2, GPSM3, RGS19,
SLC25A45, PSTPIP1, LTB, SYTL1, CD1D, SIRPG, SLC67A1, TACC3, ITGAL, RASSF4, INPP5D, CD27, AIFM3, TRPV2, NIBAN3, RNF113A, IL12RB1, CD52, APOBEC3G, RINL, CNPY3, SOWAHD, ABI3, C11orf21, LCK,
BTK, FCGRT, NCF1, TBC1D10C, CXCR3, SSTR3, PARP15, SIGLEC8, XKR8, ASCL2, CD8B, GRAMD1B, POLD4, TNK2, FAM78A, RHOH, UBASH3A, SEPTIN1, SLC15A2, CARMIL2, ACAP1, ABHD15, TBX21, CRACR2B, LRFN1,
CD3G, SAMD10, M1AP, ANXA2R, PYCARD, PPM1M, ITGAD, LAT, REEP4, MEI1, CD5, LAX1, TBXAS1, RGS14, IL2RG, JAML, ADAM8, CD6, CD3D, SCML4, PEAK3, SLAMF6, FCGR2B, FLT3, VAV1,
MATK, GRIP2, KCNQ1, HCST, RGS1, DNAJC4, SPN, CCDC88B, PIK3R5, DNAJC5B, ADGRG5, AOAH, MS4A14, TNNI2, RGS18, FBXO41, AP1S1, APOBEC3C, BLK, CD2, RASGRP4, TRADD, PDGFB, ARHGAP22, CYTH4,
MAST3, ANGPTL6, GPT, DOCK8, PTPN6, IL18, EFHD2, CEACAM21, AKNA, CYBA, EVL, DOK1, ACRBP, SMAP2, TAGAP, EVI2B, CSK, LY9, SPOCK2, SIT1, SLC6A12, RGS10, LIMD2, BAIAP3, OPRL1,
FGD3, TRAF3IP3, DOK3, ARAP1, FGD2, LYL1, RNF166, EVI2A, DENND1C, ARHGAP4, TMEM229B, TGFB1, RASAL3, NUF2, PRAM1, NLRC3, IL27RA, DEF6, ZBP1, HAGHL, PLCG2, MKNK1, VENTX, RUNX3, ARHGAP45,
GPR55, ADCY7, MFNG, UNC13D, RAC2, GSTK1, TYK2, RNASET2, TLR10, CHST12, FCRL5, SH3BP1, MICAL1, TREM2, SLC33A2, DTHD1, P2RX5
